Organism: Homo sapiens
Source: Gene Ontology annotations
Aspect: biological process
Evidence codes: IDA direct assay; IEA electronic annotation; IMP mutant phenotype; ISS sequence or structural similarity

Genes annotated directly (14):
- ARHGAP35 (Rho GTPase activating protein 35): involved in, ISS; IEA
- CARMIL2 (capping protein regulator and myosin 1 linker 2): involved in, IDA PMID:26466680; IDA PMID:26578515
- CD151 (CD151 molecule (Raph blood group)): acts upstream of or within, IDA PMID:17716972; IMP PMID:17716972
- CD44 (CD44 molecule (IN blood group)): involved in, IMP PMID:20962267
- CEACAM1 (CEA cell adhesion molecule 1): involved in, IDA PMID:16291724
- DDR1 (discoidin domain receptor tyrosine kinase 1): involved in, IMP PMID:12065315; IEA
- FLNA (filamin A): involved in, IDA PMID:16291724
- MRTFA (myocardin related transcription factor A): involved in, IDA PMID:29391067
- PDCD10 (programmed cell death 10): involved in, IMP PMID:20332113
- PDPN (podoplanin): involved in, IMP PMID:20962267
- RHOA (ras homolog family member A): involved in, ISS
- RHOC (ras homolog family member C): involved in, ISS
- TMEFF2 (transmembrane protein with EGF like and two follistatin like domains 2): acts upstream of or within, IDA PMID:24632071
- TOR1A (torsin family 1 member A): involved in, ISS; IEA

Shown not to apply (1):
- LCP1 (lymphocyte cytosolic protein 1): involved in, IMP PMID:16636079

Further genes annotated to more specific terms (14):
- ACVRL1 (activin A receptor like type 1)
- ADAM17 (ADAM metallopeptidase domain 17)
- ARHGAP24 (Rho GTPase activating protein 24)
- COL5A1 (collagen type V alpha 1 chain)
- HBEGF (heparin binding EGF like growth factor)
- ITGA5 (integrin subunit alpha 5)
- ITGAV (integrin subunit alpha V)
- ITGB1 (integrin subunit beta 1)
- ITGB3 (integrin subunit beta 3)
- ITGB5 (integrin subunit beta 5)
- LRG1 (leucine rich alpha-2-glycoprotein 1)
- MMP12 (matrix metallopeptidase 12)
- PLET1 (placenta expressed transcript 1)
- WNT7A (Wnt family member 7A)

GO term: wound healing, spreading of cells
The migration of a cell along or through a wound gap that contributes to the reestablishment of a continuous surface.
Identifier: GO:0044319
Synonyms: cell migration involved in wound healing epiboly
Parent terms: is a cell migration; part of epiboly involved in wound healing
Child terms with annotated genes: wound healing, spreading of epidermal cells (14)
